Set: positive regulation of extrinsic apoptotic signaling pathway via death domain receptors
Species: Homo sapiens
Database: Harmonizome dataset GO Biological Process Annotations
Description: Any process that activates or increases the frequency, rate or extent of extrinsic apoptotic signaling pathway via death domain receptors. (Gene Ontology, GO_1902043)
Link: http://amigo.geneontology.org/amigo/term/GO:1902043
Set type: biological process
Association: gene-biological process associations from curated gene annotations
Measurement: association by literature curation

Genes (16):
- PSEN2 (presenilin 2)
- STK4 (serine/threonine kinase 4)
- MAL (mal, T cell differentiation protein (MAL blood group))
- ZSWIM2 (zinc finger SWIM-type containing 2)
- THBS1 (thrombospondin 1)
- FAF1 (Fas associated factor 1)
- BMPR1B (bone morphogenetic protein receptor type 1B)
- FADD (Fas associated via death domain)
- SKIL (SKI like proto-oncogene)
- PIDD1 (p53-induced death domain protein 1)
- NF1 (neurofibromin 1)
- PMAIP1 (phorbol-12-myristate-13-acetate-induced protein 1)
- PEA15 (proliferation and apoptosis adaptor protein 15)
- SFRP1 (secreted frizzled related protein 1)
- STK3 (serine/threonine kinase 3)
- TRPS1 (transcriptional repressor GATA binding 1)
